Gene set: Toll receptor signaling pathway
Species: Homo sapiens
Database: Harmonizome dataset PANTHER Pathways
Link: http://www.pantherdb.org/pathway/pathDetail.do?clsAccession=P00054
Set type: pathway
Association: protein-pathway associations from curated pathways
Measurement: association by literature curation

Genes (43):
MAP2K3 NFKBIE TNFAIP3 TLR8 TLR10 TLR3 MYD88 IKBKB UBE2N TLR2 MAPK9 ELK1 MAP2K1 CHUK IRAK4 TAB2 ECSIT TOLLIP MAPK14 TLR4 TLR7 TRAF6 MAPK8 NFKBIA IRAK3
UBE2NL TAB1 MAP2K2 TIRAP TANK TLR9 TLR6 LY96 MAP3K7 TICAM1 IRF3 IRAK1 MAPK3 MAP3K8 JUN IKBKE CD14 TBK1
